Gene list: Dorsal cochlear nucleus
Species: Mus musculus (genes given as human orthologs)
Database: Harmonizome dataset Allen Brain Atlas Adult Mouse Brain Tissue Gene Expression Profiles
Description: The dorsal cochlear nucleus (DCN, also known as the 'tuberculum acousticum'), is a cortex-like structure on the dorso-lateral surface of the brainstem. Along with the ventral cochlear nucleus, it forms the cochlear nucleus, where all auditory nerve fibers from the cochlea form their first synapses. [WP,unvetted]. (Uber Anatomy Ontology, UBERON_0002829)
Set type: tissue
Association: gene-tissue associations by differential expression of gene across tissues
Measurement: gene expression by in situ hybridization

High expression (936):
TMEM98, PCF11, GSX1, LRRC8A, C5orf52, LAPTM4A, IBA57, ZUP1, ADAM2, CTNNA1, COX6B2, TMEM232, BZW2, EZR, PRR15, MGMT, TMEM26, F2RL3, CARD9, ADGRF3, ANXA9, OR52D1, NAALAD2, CUL5, TAS2R39,
ELMO3, WDR36, FKBP9, FBXW8, PABIR1, FAM234A, CD164, FANCM, SYPL1, CCL20, CFAP263, NOTCH2, SPG11, LRRC1, TARS2, UNC13D, NPAT, CFAP65, KCNE2, EPM2A, PCGF1, ARHGEF19, TSPO, ADGRA2, CST9L,
TDRD9, ZNF217, DQX1, LIAT1, ADGRA3, NOL8, CCDC157, ANKS1A, YAE1, ARL3, PCYT2, F13A1, TRPV4, DLL4, GCKR, PRXL2C, ACKR4, NEDD1, PRXL2A, DAZ2, ACAA2, ADGRG4, ZNF764, ENPP2, SLC4A5,
NFYA, HSPA5, RANBP10, ANKIB1, CHGB, CNTFR, ETV2, TRPT1, MYOM2, HEMK1, HEPH, SCYL1, LCP1, RBP1, SOD3, SYCE3, C5AR1, FBLN5, CDYL, IL6, DHX29, ECRG4, EIF2A, COL8A2, TBC1D1,
ECH1, TULP1, MRPL17, SLC16A9, R3HCC1L, CCDC63, LIF, CDH3, PRRG3, EPAS1, DNAJC19, PBXIP1, FBN1, MMP14, NRM, MATN3, CCDC54, FRMPD1, P4HA2, IGFBP7, UBXN10, RAP2C, GPR119, STEAP1, LRFN4,
ZNF691, TRPM3, CAPRIN1, PHPT1, SLC22A14, NID2, MFRP, NIBAN2, TAX1BP1, GATA3, OTX2, LPAR4, SIRT5, CROT, C8orf82, TPT1, STXBP4, ELOA, ARMH1, OCLN, NELL1, TEAD1, TMEM72, LIM2, ACADSB,
TAX1BP3, C9orf78, ST7, C15orf61, ENPEP, TSSK3, ERCC6L, BRS3, ING3, ALS2CL, LDAF1, NDP, MMP2, CKM, CFAP54, NAT2, RDH5, FZD9, CCPG1, SLC39A12, CLMP, LVRN, CLDN2, SPAST, RBM8A,
SDF2, CYSLTR1, ADORA2B, PRR32, PCK1, ID3, DELE1, DCUN1D1, NFE2L1, ESM1, SYNRG, ETFRF1, ANKAR, NRXN1, CNOT2, IL6ST, PGPEP1, ZNF175, OCA2, TXLNA, NAAA, ZBTB26, FKBP7, SREBF1, ACTR6,
IQCE, C8B, NQO2, TP53BP2, CASS4, NAF1, GM2A, EPHX1, GNAT3, S1PR2, SCX, SMAD7, TRAF2, CCR5, GUSB, MTUS2, PTGDS, PPP2R1B, SLAIN2, TREML2, POLE2, ATP11A, C12orf60, CPXCR1, ICOS,
C5orf15, PTGER4, SUV39H2, RNASET2, ERLIN2, TMEM95, BUB1, CWC22, NAGPA, SORBS3, HSD17B12, MLLT1, CRB2, PDGFB, FAM120A, SLC25A20, RIBC1, UBE2D2, TAS2R40, SSPOP, SGMS2, RASA4, OTUD6B, IMPG2, ERCC3,
ABCA4, KLHL26, TBC1D9, DDX60, CHCT1, ZCCHC4, F5, HPDL, GNG5, CCND3, ACE, TMEM245, ASXL1, CA7, ALKBH5, DUSP13B, TRIM71, RCBTB1, MELTF, ERBB3, SLC24A5, AQP5, MORC1, CENPU, TNR,
ZNF780A, SVEP1, XPA, CLEC11A, S1PR4, RASSF8, GLDN, SEMA3B, ZCCHC8, WDSUB1, ALDH6A1, NPC2, TTR, VEGFC, CD82, ESAM, PRELP, ACACB, TPCN1, STARD13, MIGA1, ADCK2, ZFP69, SLC12A2, RTEL1,
KPTN, ATAD2B, LPXN, CFAP206, KCNK7, SEC11C, RPAP2, CCDC85A, OLIG2, ITGB8, KCNJ10, EPN3, MRPL1, HEXIM1, TCF23, TRNAU1AP, ELK3, TCAIM, GSTM5, IGFBP2, S100A8, ODAD4, FZD4, MPP7, TCN2,
PLLP, GAS6, RHOT2, PCOLCE, RASGRP4, ADGRE5, CDH17, RAB11B, SCUBE3, MAPK14, GJA8, CFAP91, SLC35G1, KIRREL1, EHD4, COL4A6, C1QTNF5, TRIM17, COL9A3, HOXD8, BANF1, C2orf42, STEAP4, CCDC117, TUSC1,
EFEMP2, TEX12, CAT, ZNF12, TERF2IP, CFAP57, MAFB, ENTPD2, CKAP2, NAALADL2, WFDC2, FAF1, GGACT, THYN1, NUAK2, PDIA4, NCR1, NKAPL, COX7A1, F11R, CYSRT1, UNC119B, F9, NOL12, JHY,
PYROXD1, MOK, ARMH3, CD28, KAZALD1, CCR9, FADS3, IQCF1, CREB5, APLP2, MXRA8, DLX5, WDR86, CCR3, TMEM177, FMO5, FOLR1, HIC1, CA2, MYO7A, RAPGEF3, MEX3A, ADAMTSL5, CEP70, AMOTL2,
RFX2, SPARC, DNM1, PHLDB2, ARMC2, COL4A4, TNFSF12, ACSM2A, ACOX2, FADS2, SAXO2, SPRY1, EPHX4, EMB, UNC13C, LRIG2, EVI2B, BAX, RAI2, DTX1, LKAAEAR1, MAGEB1, ZNF658, SCNN1B, GLIPR1L2,
CAB39L, VASN, ADGRE1, SOS2, ZSWIM7, TRPC7, SELENOP, ATG2A, TMEM147, IGF2BP2, SLC19A1, HIGD1B, GUCA2A, NCAPD2, UQCR11, MTHFD1L, CPED1, LYAR, INIP, CLTB, SLC31A2, ZKSCAN8, CP, CCNI, ETFA,
POU2F3, HMCES, WLS, FADS6, ATP1A4, RPP14, PLEKHG6, RNASE6, SMPDL3A, ANKRD60, MAPK15, GP1BA, CLDN1, MRS2, TMEM237, SLC29A4, MTHFR, COL27A1, COX4I2, HDAC1, RBM38, TBATA, FBXW10, LRRC10B, NWD1,
DIPK1C, ATG16L2, GOLGA1, NPHP4, ADGRF2P, SACK1H, HOXA9, MYO1D, ZNF354C, STRA6, MS4A1, KLC3, ALPL, DPY19L4, SSUH2, C11orf97, MPI, PIGP, GLTP, SLC22A8, TFAP2A, FOXJ1, LGALS3BP, ZKSCAN3, AQP1,
TIFA, TEDC2, CUL2, ECM2, GJC3, FNDC3B, CCDC25, C1orf115, CEP295NL, FBXO16, LPAR2, BMPR1A, EFS, ZNF474, EIF2AK4, SH2B1, MARCHF3, MNMIP1, VARS2, MIOS, CA14, CHCHD10, ACE2, PAG1, MZB1,
CNN3, ZSCAN22, CDT1, MIDEAS, PKN3, EMX2, CYB561, INPP5B, CTSC, TMEM91, GCM1, FOXH1, LYRM9, PDLIM4, KERA, HECA, GRIN2C, BPHL, DMC1, ZFP36L1, SLC46A1, C18orf54, REC8, VPS53, SPATC1,
TNFRSF1A, ITGB7, PKLR, DCTD, PLIN4, SMYD4, SOAT1, SYNE2, FKBP14, PTGIR, ETNK2, DAB2IP, ATP5PD, SOSTDC1, CRTAP, GOLIM4, EBAG9, ATP6V1G3, COMMD7, TBC1D2B, MED12, LRP5, GPR45, CFLAR, DHRS7,
ITIH2, LRRK1, ELOVL5, KLHDC8B, DNAJC1, RPGRIP1, SERPINH1, MCOLN3, KRT5, LRRC39, ARL11, TIMP3, CLEC6A, THSD7A, EOGT, STAC2, NUDT9, USP35, JPT2, EDAR, CXCR5, TNMD, TMEM108, C3orf62, NME8,
ATL3, OR11L1, KL, CCT8L2, PPP1R1B, IL1A, NEU3, PKD2, AP5S1, KYNU, GPR150, KAT2B, EPPK1, NDE1, ST13, PDS5B, SLC25A19, TNS4, SLC36A3, CAMKMT, S100A1, EDARADD, ARMC7, SLC5A6, PROSER1,
ACTL7A, ABHD2, IQSEC3, IZUMO1, PSAP, CEP128, CFAP96, ANXA5, TAS2R14, TP53INP2, OTOG, ZZEF1, LYSMD3, EXOSC6, JMJD6, MED4, NCKAP5, NOL10, CEMIP, TRIM3, CCR1, HOXC5, SYVN1, LOXL4, DAAM1,
SLC6A17, RAB2B, NIFK, ATP4A, KYAT3, SDS, CCDC13, SUSD6, MARCHF8, OR51S1, MCM8, SLC25A31, VPS9D1, COIL, PLEKHG3, MOXD1, EFCAB14, ACKR5, INHBB, MRPS11, SLC16A1, DCST1, SLC2A5, RSPO4, SIK2,
GLUD1, BOLA3, RAD54L2, PARVA, EEF1AKMT2, ROBO4, LRP2BP, ADAMTS4, LTBP3, VAMP8, SYTL1, WFIKKN2, RFC2, RARRES2, DAAM2, ZNF174, MGP, GPR174, SRGAP2, PCGF5, TMEM65, IFT70A, GRID2, TYW5, C14orf93,
PLCD4, DTX2, ELOVL7, ZNF488, DPF3, SERTAD1, SASH1, TXN, PRLR, KRT26, CDK19, GLUL, SLC39A13, HNRNPH2, SLC25A30, WNT11, GGH, LRRC14, CD74, PHACTR2, APP, KIAA1191, CIMIP5, DYNLRB2, ID1,
INO80C, H1-8, PLAG1, GAS2, TTC21A, SLC27A1, BRD2, WDR59, TOR3A, HNRNPA2B1, STXBP3, MORC4, TSPAN33, DNM3, DIDO1, BMP6, BRF1, SLC25A3, PARN, PHLDB1, FBXO40, EFEMP1, DPPA5, KIF9, CORO2A,
TSEN54, UPP1, BGN, ATOX1, EMP1, ATP7A, ANGPTL2, NFE2, DVL3, CWF19L2, PABPC1, ODAD1, PDK4, TK1, GSN, PPM1B, FAP, CKB, COX10, ABRAXAS2, RHOG, PRPS2, ST3GAL2, NUP42, NPB,
C1RL, MIF4GD, GRB7, TSSK1B, OLFML1, SPAG16, TGFBRAP1, GRK2, H1-2, ETS1, PSMD12, MEP1B, CFAP126, SLC22A4, MYOF, CES3, PSD2, RBM47, OOEP, SCYL2, TMEM154, VCAM1, BCAR3, COL8A1, TRIML1,
RASSF9, ST6GALNAC2, C9orf50, KRTDAP, HP, SFXN5, EAF1, MAX, CASZ1, MPHOSPH10, KRT18, ACY3, ITIH5, TAS2R10, ARHGEF5, STAP2, DUSP5, MRPL13, FSAF1, LSAMP, CEP76, ASTN2, STX1B, SLC26A6, HPGD,
ANAPC11, BBS9, OTUD4, LOC100507656, CDH15, BCAM, STK39, TBX10, DNAH7, MYBPC1, STK32A, AAR2, COLEC12, PRKCD, PLA2G10, NEMP1, HFE, ADA, CHD7, HBP1, SYNDIG1, OR51B6, FABP2, TAF1C, SGK1,
LPCAT2, GSTO1, KIRREL3, SLCO4A1, TINAGL1, HOMER3, KLF3, ADGRG3, USP54, DOCK9, CNPY1, OSGIN1, VWA3A, FOXD1, EPS8L1, POMC, ENPP6, GEN1, PTPRB, DRC7, CADM3, BLVRB, MPP3, KANK2, CHN2,
LEPR, TMEM101, RAD23A, AFG3L2, PIDD1, MAP2K6, PLA2G7, GNG13, MRPS10, ARHGAP33, S100A3, RILP, BDKRB1, C1orf21, TRIM6-TRIM34, RBMX, ZNF605, GPRC5C, SLC6A20, ZDHHC5, CLDN18, ALOX5AP, DHX40, MMP24, MAPKAPK2,
UBE2F, MED23, INPP5J, SUCLG2, PKD2L1, IL9R, REX1BD, ECM1, ACER2, CDC42BPA, INPP1, ZNF8, ZNF717, HMGCS2, IFFO1, BRPF1, CCR6, S1PR3, ACADVL, NREP, TSACC, LPP, FOXC1, SERINC3, MPPED2,
ZIC1, GLP2R, WBP4, AQP4, IP6K3, PPFIBP2, CLEC16A, CDC42BPG, CYBA, SPEF1, EPHB2

Low expression (651):
PCDHA7, GPR4, GNG4, NXPH2, SAG, SH3YL1, ENTPD8, NPY, CEACAM20, SLC33A2, CDK15, EPHA7, LIX1, PCDHA5, IL22RA1, TMEM79, KCNA5, LRFN3, HSD17B6, SNCAIP, ABCB11, SOX12, RBBP9, ITLN1, SLC25A29,
PRKG2, GNB1L, CNGB3, GJB3, PRRC2B, NPC1L1, RNF183, PLAUR, LTK, CLEC4M, PCDHA11, PDE4B, SPMAP2, VPS11, GPER1, BORCS5, GALR2, FCRL5, IKZF4, BRD9, UTS2B, TRPM6, CRYL1, WWP2, LZTS3,
VGLL2, CD46, HELT, NAT8B, AKNAD1, SMYD3, CYB561D1, OR51I2, GRM7, CSN2, CIDEA, RNF111, FOXJ2, PPEF1, GPA33, FAM120C, ZNF667, NGB, PDE3B, CHFR, GABRR2, FGF23, CHAC1, SMCO1, PCDHA1,
GNGT2, NCOA5, SDF4, HSPA1L, NPHP1, PCDHA10, ENC1, PCDHA3, SSBP4, UBQLN2, LRRC19, GRIP1, PRKCA, CARTPT, SGSM2, ZNF286A, DSG4, TXNDC17, PCDHGA11, NFKB2, GPR83, CD300LD, VEZF1, UBE2K, BCL11A,
DONSON, HPF1, HPCAL4, CDC14A, TACR1, KCNJ2, AGGF1, CALCR, SRSF3, XPNPEP1, MRPL50, PRKAR2B, FAT3, SUSD2, MYOCD, LIMS2, ABCC12, ALX4, ABI2, ZNF281, ZDHHC17, MINDY1, CGA, GPR55, LCT,
E2F3, ZNF296, ADGRF1, CASP2, CR1L, SPECC1L, MTTP, KPNB1, CNN1, PAMR1, CXCL2, CNN2, PYY, HTR1A, GJB4, URI1, EIF2B2, FAM76A, SMARCA4, IL1RAPL1, TMEFF2, NDC1, NAA15, SLPI, IFT54,
DLX6, MAGOHB, MECP2, ASNSD1, GPALPP1, CHMP1B, GNAO1, PPP6C, GPR142, N4BP1, VAMP2, LYPD8, TRHDE, PTP4A3, MDFI, CST7, GNG2, RBM12B, PAXX, USP27X, TMEM74, SENP7, SLC7A1, PTPRO, IRGC,
GDPD3, SPATS1, MYO3B, PCSK1, DCAF7, C9orf43, MTX2, RBM14, OR6N1, FUBP3, SLC5A7, STX6, CEP170, PHKA1, C9orf85, SALL1, CBLN2, RASAL1, TAB1, CASP6, TMEM183A, GRB2, DEDD, GPS1, LINS1,
SYNPR, SH3GL3, ZIC4, SPACA7, AFF4, C1QTNF6, ZFR2, UPF3B, SACK1B, BRD1, SERPINB2, DICER1, TMOD3, RHAG, CDH10, CALML5, SPATS2L, GABPA, KISS1, PIK3R5, AATF, TANC2, CFAP20DC, LMOD3, PGR,
POGLUT2, RBM22, PPP1R35, CSTF2T, TMEM131L, PRR15L, MS4A8, JPT1, DENND1A, HDGFL3, KCNK2, GOLGA5, ZSCAN21, SMNDC1, MRGPRE, CDCA4, IL1RN, HERC1, SPRN, MOCOS, PSD, NOXA1, CGGBP1, PDE8B, PIANP,
WDR4, PTX3, PPP2CB, BCL11B, CALCB, FAM53C, EFCC1, MOSPD3, OGFOD1, IHO1, CMSS1, HMMR, EMD, PKD1L1, OVGP1, FGA, OBI1, CDK20, SIM2, SFMBT1, SLITRK3, ZDHHC2, ZNF512B, CEP89, RTF1,
EPHX2, KDM5A, ASF1A, GPD2, SCN3B, GPX3, KLHL14, SLF2, ZNF235, TMPRSS3, FAM117B, KAT8, PCDH19, JCAD, ALK, MTMR6, TFE3, HAUS6, GMPR, TIPE1, SLCO4C1, SEMA4B, ANKRA2, CDH16, PTPN1,
ARPC1A, PRG3, AHCTF1, XIRP2, RASGEF1A, AGO2, CACNA1B, UBE2E3, CCAR1, NSD3, ARNT2, LRRC15, PODNL1, LRRC41, VIP, HDGFL2, CDH13, MYEF2, TSLP, EID2B, GFRA3, RPS6KA4, EGLN3, VAPA, TNFSF15,
PYCR2, ZNF628, POLR2C, USP30, PDYN, RXFP3, HYAL1, SPRED3, DGUOK, NFRKB, PNMA5, SEMA4F, PTP4A1, PPID, FNDC9, ALDH3B1, GABRR1, GARNL3, GABRA4, SELENOK, ZNF407, ZNF43, HNRNPAB, ICA1L, AMT,
BRWD1, PCDHA9, LOC100505767, PKIA, SEC61B, KCNB1, AK2, SREBF2, USP12, MRTFA, LIPT1, MKRN3, PPP1R1A, TBPL2, TMEM40, GPC5, DCC, CHMP6, FUT7, PLXNA3, CRK, ARVCF, NEIL2, CHSY1, NUDCD1,
MBD3L1, ZFP57, NTSR1, UTP14C, PRKCZ, NT5C, PLPP2, TUT1, CASD1, YLPM1, BLOC1S2, PNRC1, VWC2L, TMEM50A, PLEKHA3, KMT2E, MED11, TSHR, UBALD1, BZW1, DSC2, SSR2, PASK, GSTO2, RHOV,
DMWD, CTNS, KBTBD4, SLC44A2, FBXO41, HPX, ADAMTS13, RNASE9, SEMA4D, RUNX2, RPTOR, DAPK1, OR4Q3, HYPK, RGS9, TOP2B, ABCC9, TLL2, PDPK1, KCTD16, SEMA3C, TRAF7, MVD, SFT2D1, TMEM17,
FXYD7, L3MBTL1, DUSP7, BIRC6, ARHGAP39, NPTX2, GBP5, CEP68, AFM, CWH43, YJU2, ZNF319, DHX9, OPRM1, CLSPN, FBXL7, KAT7, CCDC125, CPA5, ZNF846, FBXO10, CRYZL1, RAPSN, SNX30, SMARCA1,
TFR2, P2RX1, TFAP2C, ASCL1, CHSY3, SELP, CLDN22, CACNA1E, NOC4L, C19orf53, OLFM2, TTC7A, IGDCC3, BAK1, ARID1B, ZNF143, COMMD10, YBEY, SLC25A43, SYT10, GABRQ, TNFRSF14, BTN2A2, TRHR, ARMC8,
GTF3C1, AMN, DDX55, GPR17, R3HDM1, MPZL1, PTPN23, SLC25A14, PCNP, VAMP5, EDN2, EFNA4, ATP11B, ERC2, SPCS2, IPO9, YY1, AP2S1, BMF, FBXW11, LRRC63, OR1Q1, CCDC116, NUDCD2, STX1A,
SP4, TPO, ORMDL1, MLLT3, UBE2G2, RASGRP2, SLC24A3, SORCS1, HOXC8, FSTL5, LRRC10, C19orf44, PRKACB, LRRC69, ERN2, XRCC3, URM1, SNW1, ZFYVE16, UNC13A, CENPM, ATPAF2, ADAM19, LRCH2, TNFRSF11A,
CFAP410, IL1RAPL2, ZNF76, GPR171, PTPRG, MBOAT7, FYB1, CNTN1, LRRC7, GCC1, AGL, SRD5A1, NPAS3, DMRTA1, ARL16, P4HTM, HUNK, C19orf81, GTF2A2, ATP2B4, IST1, CD79B, MTRFR, RASL10A, TSPAN15,
ECD, NUP205, VSTM2B, RPS6KL1, PCDHB12, CNNM1, FAM81B, LAMA4, GATA1, GP1BB, TTYH3, PLPPR5, LRFN2, NOTO, MYO1F, KLHL22, ITGA11, NXPH1, AARSD1, MED12L, PIAS4, ZFP1, SUPT6H, MRAS, DUSP19,
STARD3NL, ULK3, FTSJ3, HTATIP2, SSX2IP, GRP, ANAPC7, TMEM126A, SACK1F, FBXO25, PDGFD, HSF2BP, LY9, RHBDL2, ZNF524, CHD5, MEOX2, SREK1, FECH, AKT1S1, PGAP1, CIAO2A, ZMIZ2, SYNJ2BP, SLF1,
NUP58, FBXW4, ZMYND15, LGALS12, HMGXB3, UBE2Q2, DOCK10, BCL10, LTA4H, ZNF2, TET2, NEUROG3, POLA1, SHC3, RAB11FIP2, GALNT18, LTO1, MAZ, LY6H, PGAM5, VPS51, RGS18, PTGS2, DUT, TRERF1,
DNASE1L2, LHFPL4, GGCX, SPO11, LMLN, RNPEP, LRTM2, PRMT1, CSF3R, KCNA6, LYRM4, WRAP73, MAN1B1, ZCCHC18, TMEM150A, LONRF3, L1CAM, ASB7, WRNIP1, TOR2A, TMEM201, TP53BP1, ESR1, ALDH1A3, FGF7,
SMURF2
